Organism: Macaca mulatta
Source: Gene Ontology annotations
Aspect: cellular component
Evidence codes: IEA electronic annotation

Genes annotated directly (1):
- KIF5C (kinesin family member 5C): located in, IEA

Further genes annotated to more specific terms (151):
ABITRAM ACTG1 AP1S1 AP3D1 APBB1 APP BLOC1S6 C15H9orf78 C9orf72 CALB1 CALM3 CBARP CD2AP CDH8 CDK5 CDK5R1 CDK5R2 CIB1 CNR1 COBL COPA COPG2 CPLX1 CPLX3 CPLX4
CRHR2 CRMP1 CRTAC1 CXADR CYTH2 DBN1 DCTN2 DPYSL3 DVL1 ELAVL4 EPS8 EXOC3 EXOC4 EXOC7 EXOC8 FKBP15 FLRT3 FMR1 FRMD7 FSCN1 FSCN3 GAD1 GAP43 GHRH GPER1
GPM6A GSK3B HSP90AA1 HSP90AB1 IGF2BP1 IGSF3 INPP5J ITSN1 KCNA1 KCNA2 KCNA6 KCNAB2 KCNC1 KCNC2 KCNC3 KCNC4 KIF21A KIF21B L1CAM LAMP5 LRIG2 LRRK2 LRRTM1 MAP3K12 MAPK8IP3
MICAL1 MPP4 MYH10 MYH14 MYO9A NAPA NAPB NDRG2 NGEF NGFR NMU NOS1 NRSN1 NTRK2 NTS OPHN1 OTX2 PALLD PRKCB PRKCG PRNP PRRT2 PRSS12 PSEN1 PTPRS
RAB3A RAC3 RASGRF1 ROR1 RTN4R SCGN SCN11A SCN9A SEPTIN6 SETX SHTN1 SIRT2 SLC18A1 SLC18A2 SLC18A3 SLC1A1 SLC32A1 SLC4A10 SLC6A3 SLC8A2 SLC8A3 SLC9A6 SNAP25 SNCA SNCB
SNCG STMN2 SYAP1 SYP TANC1 TAOK2 TENM2 THY1 TLR9 TNN TOR1A TPBG TRPV2 TSPOAP1 TUBB3 UNC13A UNC13B UNC13C UNC5C USP9X VAMP2 WDR47 WHRN ZFYVE27 ZNF804A
ZPR1

GO term: distal axon
That part of an axon close to and including the growth cone or the axon terminus.
Identifier: GO:0150034
Synonyms: distal part of axon; distal part of the axon
Parent terms: is a cellular anatomical structure; part of axon
Child terms with annotated genes: growth cone (87); axon terminus (67)
